# vitamin A metabolic process

Organism: Gallus gallus
Source: Gene Ontology annotations
Aspect: biological process
Evidence codes: IBA biological aspect of ancestor

The chemical reactions and pathways involving any of the vitamin A compounds, retinol, retinal (retinaldehyde) and retinoic acid, all of which are derivatives of beta-carotene.

Genes annotated directly (1):
- LRAT (lecithin retinol acyltransferase (phosphatidylcholine--retinol O-acyltransferase)): involved in, IBA

Identifier: GO:0006776
Synonyms: vitamin A metabolism
Parent terms: is a retinoid metabolic process
